Organism: Homo sapiens
Source: Harmonizome dataset Pathway Commons Protein-Protein Interactions
Set type: interacting protein
Association: protein-protein associations from low-throughput or high-throughput protein-protein interaction data
Measurement: association by data aggregation

Genes (56):
ABCC1, ANKHD1, ARAF, ATP1A1, BAG3, CCDC47, CCDC85B, CDC37, CDIPT, CLPTM1, CLPTM1L, COQ8A, DDOST, ERC1, FARSA, FBXO6, GOLT1B, HAUS6, HM13, IQCB1, IQSEC1, IRAK1, IRAK2, LPGAT1, MAPK4,
MAPKAPK5, MBOAT7, NLRX1, NPC1, PFKP, PIGN, PRDX3, PSMA7, SCAMP3, SEL1L, SESTD1, SNRNP200, SPNS1, STT3A, STT3B, SURF4, TARDBP, TECR, TLCD3A, TM9SF2, TM9SF3, TMCO1, TRAF6, UBC, UBD,
UNC93B1, YIPF3, YIPF5, YTHDF1, ZC3H12A, ZC3H12C

Gene list: FASTKD5
FAST kinase domains 5.  (NCBI Entrez Gene Database, 60493)
Link: http://www.ncbi.nlm.nih.gov/gene/60493
